# mucopolysaccharidosis I

Organism: Homo sapiens
Source: Alliance of Genome Resources disease annotations
Evidence codes: IAGP association of genotype and phenotype; IDA direct assay; IEA electronic annotation; IEP expression pattern; IMP mutant phenotype

A mucopolysaccharidosis characterized by a deficiency of the lysosomal enzyme alpha-L-iduronidase.

Associated genes (1):
- IDUA (alpha-L-iduronidase): implicated, IAGP PMID:1301196; IAGP PMID:16435195; IMP PMID:25597593; 14 more | implicated via orthology, IEA based on Idua (Dme), Idua (Mmu) | marker, IEP PMID:15128896

Identifier: DOID:12802
Synonyms: alpha‑L‑iduronidase deficiency; Hurler Scheie Syndrome; IDUA-RELATED CONDITION; iduronidase deficiency disease; Lipochondrodystrophies; Lipochondrodystrophy
Parent terms: is a mucopolysaccharidosis
Child terms with annotated genes: Scheie syndrome (1); mucopolysaccharidosis Ih/s (1); mucopolysaccharidosis Ih (1)
